Organism: Homo sapiens
Source: Harmonizome dataset DISEASES Text-mining Gene-Disease Association Evidence Scores
Set type: disease
Association: gene-disease associations from automated text-mining of biomedical literature
Measurement: association by text-mining

Genes (15):
- MLANA (melan-A)
- ENO2 (enolase 2)
- GNAQ (G protein subunit alpha q)
- PMEL (premelanosome protein)
- MIB1 (MIB E3 ubiquitin protein ligase 1)
- CD68 (CD68 molecule)
- S100A9 (S100 calcium binding protein A9)
- TYR (tyrosinase)
- SYP (synaptophysin)
- NGF (nerve growth factor)
- B2M (beta-2-microglobulin)
- FN1 (fibronectin 1)
- CDKN2A (cyclin dependent kinase inhibitor 2A)
- IL6 (interleukin 6)
- CD34 (CD34 molecule)

Set: central nervous system melanocytic neoplasm
